hsa-miR-3651
Homo sapiens, DIANA-TarBase v9

Targets supported by PAR-CLIP (33):
ACTMAP, ANXA7, ARPC2, ASPDH, AUP1, BRMS1, C2orf72, CCNP, CEP63, CERS2, CLVS2, DDX17, DNMT3B, DROSHA, ERCC3, FUS, H2BC10, INTS7, LOC128125822, MAT2A, MSI2, MT-ND4, NCOA7, PHIP, PIK3C2B,
PWWP2A, RC3H2, SAT2, SCAF8, SEPTIN2, SMIM13, TAPBP, ZSCAN25
